Transcription factor: DUXA (double homeobox A)
Species: Homo sapiens
Database: ChEA3 tissue library, osteoblast
Content: genes co-expressed with the factor in samples of this tissue

Co-expressed genes (300):
SLC30A10, UBE2D3P1, AC004062.2, GMCL2, RP3-399J4.2, RP11-751L19.1, CTD-2207L17.1, GCSHP1, PTP4A1P4, RP11-415D17.1, TAF1D, CTD-2160D9.1, CTB-164L20.1, CDC42P6, EPB42, NDUFB10P2, SREK1, GP6, TPT1P1, COX6A1P3, RBM25, RPL26P34, CSAG4, AL445183.1, CRIPTOP6,
CIBAR2, RPL23P10, SUMO2P16, NOL8P1, SNRPGP12, SEPTIN7P2, PSMD7P1, C9orf57, RP11-402L1.12, TRMT112P3, OR6M1, MTND5P27, ZNG1A, RPL7L1P5, HMGB1P18, CLEC4G, KLRF2, DYNC1LI2, ZNF812P, NDUFAB1P1, SEPHS2P1, CCAR1, NPM1P36, BRWD3, RP11-797H7.1,
PRPF38B, RNF17, TRBV5-8, IL17REL, GARIN2, PWWP2AP1, TUBB8P5, IFT81, ATP5MC2P4, CYP4F11, CTB-95D12.1, SOCS4, CYP3A51P, TVP23BP1, HAO2, THAP5P1, KTN1, UBE2Q2P2, ATP5MFP1, RP11-455B2.9, RP11-444E17.6, ZSCAN30, NCAM2, DOCK11P1, NMUR1,
FAM9A, IZUMO1, GOLGA6L9, UPB1, MTCO2P27, PUS10, AMER2, HNRNPABP1, CGNL1, UPF3A, RP11-180P8.5, FAM204BP, FAM169BP, HMGN2P9, LL0XNC01-116E7.5, KIN, CYLC2, RPH3A, GABRA2, RABGGTB, RBM7, FBXO40, WBP4, RPL7P24, PTX4,
KRTAP4-11, ZBED11, ZNF382, TBC1D3I, WFDC11, TRIM44, BLACE, ZFPM2, PTPN2, F2RL3, LRRC69, RPL34P18, UPF2, MUC21, HTATSF1P2, FXR1, DRC8, ZIK1P1, KLHL33, SLTM, RP11-591L14.1, CFAP107, NEDD4, RP5-972B16.2, TMPRSS6,
USP8, PNN, RP11-210N13.1, RP11-298A10.2, KCNK10, PKP4, GOLGA6L4, KRT35, RASGRP4, RP11-331H2.4, RP11-430L17.1, NBPF10, ZNF567, RBM22P2, HNRNPH2, YES1, CSNK1A1L, VWA7, ZNF891, EPS15P1, BNIP3P28, PAIP1P1, IHO1, NAPB, NLRP8,
TOX3, AL049794.1, ARMC10, FRRS1L, SIGLEC8, KRT14, TYW5, NRIP2, TRNT1, DDX46, RP11-402J7.2, PPIL3, GRIN2B, AP4S1, OR1AB1P, PTPN11, GLYATL1P4, RPL7AP33, ZNF674, ACADM, KCNK6, RPS10P27, RP11-288G3.4, VPS54, CCDC90B,
CCDC66, AOC1, USP6, TNFRSF9, MFSD1P1, ACER3, GOLGA6L10, IKZF3, SYNJ2BP, PTPN7, SLC14A2, ZNF585A, RP11-343B22.2, RP11-526D8.7, ZNF283, NPFFR1, RP4-800G7.1, AK9, DISP2, TAL1, AC090283.3, FBXO48, MYCBPAP, RP11-726G1.1, UFSP2,
RP11-791G16.2, TNR, MTCO3P42, RP11-492O8.1, RPS5P2, TMEM45B, HTATSF1, MOGAT3, CHRM5, RP11-10G12.2, TBC1D29P, GOLGA8R, RP11-730A19.5, RP11-71B7.1, SLC3A1, HINT3, CTD-2313N18.8, RP5-892G5.2, EEF1GP4, PPIG, HYKK, TPMT, AF224669.3, AC254944.1, CCT6B,
EPB41L4A, POU6F2, SLFN12L, REL, LIN28A, MTCO3P43, FAM74A4, ABO, SLC23A1, RP3-400B16.2, AMD1P4, CIMIP5, IGIP, RSKR, ALG13, SFTPB, ZNF326, CDH12, EIF3A, KARS1P1, ODF2L, ERN2, KRT26, RPL30P2, OPHN1,
RP11-69H7.2, AZGP1, RP11-546B8.5, AEBP2, CTB-134H23.3, ZNF26, ANAPC4, CLHC1, S100G, RP11-477J21.2, CCDC88B, LILRB4, GXYLT1, TTC39A, FLVCR1, CRYZL1, SLC25A16, TARS3, VIRMA, RAB11FIP4, FAIM, BDP1, YTHDC1, RP11-439A17.5, GUSBP3,
AKAP5, CH507-9B2.9, RP13-977J11.5, ZNF789, SEPTIN7, SCN3B, PIWIL3, MSH5, USHBP1, SPACA6, MITD1, ZC3H13, SV2B, CCDC42, CTD-2033D24.2, MTCO1P31, TPH2, FAM153B, UPF3B, LIPT1, PPWD1, NOTO, GRAMD4P3, RP11-343C2.10, XKR9
